Organism: Mus musculus
Source: miEAA, miRPathDB GO Cellular component mature

microRNAs (12):
mmu-miR-1191b-3p mmu-miR-1224-5p mmu-miR-130a-3p mmu-miR-130b-3p mmu-miR-208a-3p mmu-miR-208b-3p mmu-miR-301a-3p mmu-miR-3079-5p mmu-miR-34b-3p mmu-miR-466f-5p mmu-miR-499-5p mmu-miR-7650-3p

microRNA set: photoreceptor cell cilium
